Organism: Mus musculus
Source: miEAA, miRTarBase mature

microRNAs (23):
mmu-miR-467e-5p, mmu-miR-295-3p, mmu-miR-467a-5p, mmu-miR-721, mmu-miR-291a-3p, mmu-miR-467d-5p, mmu-miR-302b-3p, mmu-miR-325-3p, mmu-miR-302a-3p, mmu-miR-290a-3p, mmu-miR-467b-5p, mmu-miR-302d-3p, mmu-miR-467h, mmu-miR-467c-5p, mmu-miR-294-3p, mmu-miR-130b-3p, mmu-miR-679-3p, mmu-miR-1931, mmu-miR-292a-3p, mmu-miR-301a-3p, mmu-miR-291b-3p, mmu-miR-301b-3p, mmu-miR-130a-3p

microRNA set: Mup7
